Organism: Homo sapiens
Source: ChEA3 tissue library, fibroblast
Content: genes co-expressed with the factor in samples of this tissue

Co-expressed genes (300):
NXNL2, AP002962.1, USE1, CRYBB2P1, TPH2, MRPL36, PTPN7, C2orf81, ABCA17P, CEACAM22P, TMEM105, TCF23, AKR1B15, HOPX, ZNF7, CATSPERB, ZKSCAN3, RP11-307A17.2, GSTP1, CHP2, NUP42, FAM9B, PSMG3, CYB5R5, IYD,
CSTF1, MROH7, TEFM, KCNJ14, CTC-281F24.3, CIROZ, PCDHA4, TPTE2P4, RDH16, KB-1517D11.2, RP11-557B9.1, MDS2, STMND1, PSMD9, CFAP69, TPST2, RP11-74M13.4, PRR19, ACSM2A, SPATA6L, GADL1, RP11-153M7.3, FAM47E, ZNF585A, EIF3EP2,
PSMB1, SUMO2P19, FRG1HP, LYSMD1, RPL39P40, RP11-465B22.3, SFTPB, ZNF674, CYP4F62P, IGFL4, SERPINA10, CCL22, CDC26, RP1-76C18.1, IKZF3, NLRP12, ZNF14, MRPS17P1, SLFN12L, TRIM5, INGX, NDUFB8, CFAP97D1, SAP18P1, PDE6A,
RP11-93K22.1, VAV1, CHP1, GP2, RP11-9J18.1, POU2AF1, RPS6KL1, TMC7, RP11-327P2.7, PSMA6, HTN1, THYN1, RSPH10B2, EBP, MYO1F, SRIP2, C1orf56, PSMD10P2, ARHGAP15, EYS, RP11-536C10.3, PELO, MEIS1, MGAT4EP, PMS2P1,
MRPS18C, TIMM23, RSPH10B, TMEM208, CCDC200, PSMB5, ZNF556, PHPT1, RP11-484L7.2, MAPK1IP1L, POTEC, UQCC4, IARS2P1, SDR42E1, ZFP64P1, DGKB, MRPL27, GYG2P1, ENDOV, DGUOK, LYL1, ZNG1B, CCDC40, LAIR1, ANKRD20A19P,
ANKRD30BP2, PINLYP, ZNF396, WASHC3, IFT20, FCRL2, MYOM3, PRRG4, SYCP1, ANKLE1, PCDHGA8, MYLK3, PSMB3, ZNF471, LURAP1, TECR, SLC25A21, DUOX1, FCN1, LINC02898, ATP5F1C, ANKRD36P1, SRP9, ZNF37BP, ADGRG2,
ITGA2B, SLC51A, NOS2P3, CCDC88B, TASL, CCDC30, STYXL1, AC156455.2, RP11-551L14.4, TMBIM4, ZNG1F, AGXT, PSMD6, CR1, ZNF835, MRPL32, ACOXL, NDUFV2P1, TRAPPC3L, ATP10B, TRPM6, SRI, TECRL, PSMA5, GOLGA6L7,
SLC22A16, RP11-113D6.10, TMEM39B, UQCRC1, RP11-526K21.2, NDUFS3, CASP9, STRC, PSMD11, XKR5, STK3, TAF9, PGM5P2, WNT8B, PAAF1, PSPN, DYNLT1, RASSF6, EMC6, SLC35B1, GLIPR1L2, ACOT11, SKP1, RPL26L1, TPRXL,
CCDC120, EMC4, POTEH, AIMP2, PIGC, ZNF442, PDE3B, SPAG7, SH3BGRL3, CPT1C, RP11-331H13.1, ETF1P2, NDUFS8, ACAP1, UNC50, SUMO1, AC007040.11, ZNF793, MOSPD2, BSCL2, HMBS, SLC50A1, INO80C, PRR34, DUSP11,
SLC30A2, C4BPB, UNC13C, MRPS24, KCNN2, AC016712.1, HAUS1, MAGEB10, TGM3, TSPYL1, MANSC1, FAM221A, ROMO1, TIMM17A, NOP16, RAD17P2, NAA20, MYORG, WHAMMP3, SACK1F, RNF34, WNT9B, MCOLN2, ADAM32, FMO9P,
ZNF599, QRSL1, AIG1, DDX50P1, ZC3HC1, CTD-2311M21.2, NHP2, DUSP18, LECT2, MORF4L2, PLIN5, GGNBP1, ADGRF1, ERV3-1, S100A11, FBXW12, ERVW-1, MEFV, DEPDC4, SNRPD2, CYP1A2, OCEL1, FLAD1, CSTPP1, ZNG1A,
EFCAB6, ST3GAL6, ZNF433, TOR1AIP2, TMEM134, PSMA1, ANXA13, YIF1B, SAMM50, RP3-449O17.1, ABO, IQCK, HNRNPH1, CFAP221, PTRHD1, RAP2B, RGMA, TTC9C, TRA2A, IFT25, BLOC1S3, SYT5, TXK, ARPC2, ZNF277

Transcription factor: ZFP64 (ZFP64 zinc finger protein)
